Set: Insect hormone biosynthesis
Species: Drosophila melanogaster
Database: FlyEnrichr library KEGG 2019
Set type: genes taking part in a curated pathway

Genes (27):
- Jheh1 (Juvenile hormone epoxide hydrolase 1)
- jhamt (juvenile hormone acid methyltransferase)
- sad (shadow)
- Cyp18a1 (Cytochrome P450 18a1)
- Aldh (Aldehyde dehydrogenase)
- CG2680 (uncharacterized protein)
- spo (spook)
- nvd (neverland)
- CG31075 (uncharacterized protein)
- CG15739 (uncharacterized protein)
- dib (disembodied)
- Antdh (Antennal dehydrogenase)
- spok (spookier)
- CG8757 (uncharacterized protein)
- Jhe (Juvenile hormone esterase)
- Jheh2 (Juvenile hormone epoxide hydrolase 2)
- CG9360 (uncharacterized protein)
- shd (shade)
- CG40486 (uncharacterized protein)
- Jheh3 (Juvenile hormone epoxide hydrolase 3)
- CG10962 (uncharacterized protein)
- CG3301 (uncharacterized protein)
- phtm (phantom)
- CG10352 (uncharacterized protein)
- Eo (Ecdysone oxidase)
- CG9150 (uncharacterized protein)
- CG40485 (uncharacterized protein)
